# GOCC_POLYMERIC_CYTOSKELETAL_FIBER

Organism: Homo sapiens
Source: MSigDB 2026.2.Hs, GO cellular component

polymeric cytoskeletal fiber

Members (654):
MAP1A, FAM161B, CTTN, CALM2, KRT40, MYO3A, PLK1, POTEF, CFAP68, MATCAP1, KRTAP4-12, BEX4, PIERCE2, SPAG8, SPMIP11, JAM3, KRT4, TUBB6, ACTN1, SYNM, SPTBN4, CFAP95, GJB6, CFAP144, KEAP1,
PDLIM3, TEKTL1, LUZP1, CCT2, KRT38, KRT7, TUBA3E, TRIM63, ARHGAP6, NEFL, MAPRE1, VPS18, KIF14, SPEF1, TEKT1, KRTAP4-4, KRT25, TPM2, AFAP1, WAS, MAP2K2, TCHP, BOD1, DCDC2, PLEC,
KRT14, KRT10, HAUS7, TUBB8, EZR, CCDC66, SPMIP6, MTA1, KRT8, MEFV, DNM1, FMN1, DDX6, MX1, NME7, KIF22, CCT4, TEKTIP1, SKA3, CSPP1, EML3, TBCD, ZNF804A, TMSB15C, SPAST,
DIAPH3, CORO6, CORO2A, CFAP210, MACF1, CENPV, ARHGAP18, PAFAH1B1, MYO1C, TBCB, KRTAP10-5, KRTAP9-7, KRTAP4-9, ACTB, CFAP126, KIF6, PDLIM5, KIF13A, GDPD2, KRT72, MYO9A, KRTAP1-5, AURKC, PRICKLE4, TPGS2,
KIF3C, ARPC3, TPX2, OPA1, MAPRE3, REEP2, KRT6A, PLS1, REEP4, NEFH, LRRC49, HAUS1, CCT7, CHMP6, MYO1H, RHOQ, SPACA9, KIF21A, ARHGEF2, EPPK1, TUBG2, PDE4DIP, EML4, CASP14, NICN1,
SPMIP8, KRT19, IQGAP2, CHMP1B, KRTAP2-3, GPER1, KRTAP10-11, KIF28P, CLASP2, PDLIM2, KRT76, NUSAP1, GJA1, KRT35, SAXO2, CCSAP, ENKUR, KRT27, KRTAP3-1, KIF3B, TRPV4, GRAMD2B, MTCL3, KRT82, MID2,
KIF21B, TMSB15A, TOGARAM2, MICAL1, MTCL1, NCKAP1, KATNB1, SYBU, KRTAP4-6, KRT71, HAUS5, DNM1L, TEKT3, LMNB1, PALLD, KRT28, TUBB2A, SPECC1, KRT74, DSP, KLHL21, CAMSAP1, TRIM54, KRT80, GFAP,
CLASP1, CDK5RAP3, ARL6, MTUS2, KCNAB2, APC2, KRTAP24-1, CLTA, TPM3, TUBB3, PACRG, KIF17, GTSE1, LDB3, CLIP2, KRT83, KIF18B, AK1, MNS1, DVL1, SARM1, KRT86, KRTAP10-7, CHMP4BP1, CHMP7,
KRT84, SLC1A4, CKAP5, KIF1C, KRTAP10-1, KRT23, SAA1, LDLRAP1, KIF1B, EIF6, KIF25, EFHC1, KRT13, NCKAP5L, CSNK1A1, KIF5C, NDRG1, SHROOM4, HCK, KRT2, TUBGCP2, KRT34, HAUS6, CALM1, FYN,
SPAG5, CIMAP1D, CHMP2A, TEKT4, DNM2, KIF5B, DYRK1A, ACTN2, KRT6C, TPGS1, KIFC2, APC, LIMA1, KIF20B, RCSD1, CLMP, NUMA1, KRT18, SRC, KRTAP10-9, ACTA1, CFAP90, ESPN, KIF2B, SEPTIN9,
MARK2, RMDN1, CLTB, DCTN1, COBL, KRTAP13-2, MAPT, SLC8A3, DNAJA3, MAPRE2, BFSP1, PNN, AURKB, SIRT2, SPECC1L, CYLD, MAP1S, NCKIPSD, MAP10, CFAP45, CIMIP2C, ENKD1, TEK, SLAIN2, BCL10,
PSRC1, KRTAP3-2, TTLL1, BCAS3, KRTAP4-8, KRTAP4-5, BAIAP2, DCXR, TPM1, FHDC1, KRTAP10-10, MAP6, NARF, MYO1B, PKP1, DST, KIF2A, DLG1, POTEE, ASPM, FLNA, CFAP161, KRT24, LMOD2, CFAP96,
KRTAP4-16, KRT17, CUL3, PARP4, KIF16B, NAV3, KIF27, CHMP4C, SYNC, SKA1, PKP2, FBF1, TBCE, CDK5RAP2, KRTAP4-2, TUBB4B, MX2, TEKT5, KRTAP10-2, HTR2A, HAUS2, KRT16, CORO1C, ACKR2, DRC4,
KRT1, KRTAP2-4, ZW10, KIF12, TUBB, KRT78, KRTAP26-1, KRT81, CORO7, KIF20A, SNPH, TPM4, INA, EVPL, TCP11L1, JUP, CLIP1, KIF19, CEP162, CHMP5, KRT12, MARK4, SH2B2, RADIL, KRTAP5-11,
NES, CTSH, TMEM214, REEP1, PAWR, KRTAP4-11, DYNC1H1, IFT70A, CSNK1D, LCP1, WDR47, KIF7, PPL, ACTC1, KRT75, ACTL8, RIBC1, CDK5, KRTAP1-4, AIF1L, KRTAP9-2, PRPH, KRT39, KIFC1, CENPE,
KRTAP27-1, SHTN1, CCT6A, HSPH1, SYNJ1, GAS2L1, KRT77, CALM3, KIF13B, HLA-DRB1, DMD, TWF1, TMSB15B, SVIL, KRT31, KIF4A, KRTAP13-1, KRT33A, CFAP77, TUBB8B, CFAP52, KRTAP10-6, LMNTD2, KRT20, CD2AP,
FSD1, ABRAXAS2, KRT37, BAG2, MYO6, EIF3A, YES1, KATNAL2, KNSTRN, CEP295, KIF2C, NIN, ARFGEF2, EFHB, CEP57, TUBGCP3, SELENOS, CFAP107, EFCAB6, SERP1, CARMIL1, KRTAP4-1, CCT5, TACC3, TUBA8,
KRTAP2-1, KIF5A, REEP3, TPPP, KRTAP4-3, ANXA1, DUSP21, KRT87P, HAUS4, KRT5, KIF1A, KRTAP29-1, KRTAP10-12, TUBE1, MYO18B, POTEI, LMOD1, DUSP22, CRHBP, DMTN, TEKT2, KRTAP10-4, HNRNPU, ARHGAP4, RAC1,
RSPH1, TUBB2B, ZWILCH, MAP7D2, KRTAP11-1, TPT1, KRT79, TUBG1, CLIP4, RMDN3, TUBA3C, KIFAP3, SAXO4, RTN2, CHMP1A, KRT15, SHANK2, AKNA, CFAP100, DYNLT3, INF2, KRTAP10-3, NCKAP5, AIF1, HAUS3,
MID1, ODF1, SPMIP10, CIMAP1A, CFAP276, PDLIM1, CASP1, KRTAP25-1, DPP9, MYO5A, PYCARD, WIPF1, TOGARAM1, PIERCE1, TUBA1A, KRTAP16-1, KRTAP9-3, CDK1, GAS2L2, CFAP206, DPYSL2, CFAP53, TUBD1, CORO1B, TCP1,
DYNC1LI1, CCT8, TWF2, UPP2, DIAPH2, CDK2AP2, TTL, SACK1H, CYP2A6, CORO1A, CFAP20, TUBA1B, TUBB1, LMNA, FGF13, CORO2B, KIF11, KIF15, CLDN11, ARL3, POLB, POTEKP, LRPPRC, WHRN, KRT3,
TMEM232, KRTAP9-6, BIRC5, KRT85, MAP2K1, DES, CHMP2B, KIF18A, KIF24, MYO1A, GAS2, SCTR, NEFM, KRTAP9-4, SLAIN1, ADORA2A, CEP57L1, MAP3K11, VMAC, IQGAP1, PDLIM4, ACTG1, DYNC1I2, DIAPH1, KIF3A,
DYNLT1, RAC3, FAM161A, PAK1, IFT70B, KLHL22, HDAC6, TMOD1, TPPP3, KRTAP3-3, PLS3, EFHC2, DYNC2LI1, AVIL, MTCL2, KRTAP10-8, KPTN, TUBB4A, AKNAD1, TUBA3D, FLACC1, RAB3D, TUBA4A, HID1, DCDC2B,
KRT32, TUBAL3, BLOC1S6, CAMSAP3, SAXO1, TPPP2, AURKA, MAP6D1, KRT73, KATNAL1, RIBC2, CFAP141, PDLIM7, ACTBL2, CIMIP2A, KIF9, FAM110A, RAC2, KRT9, TUBA1C, CAMSAP2, KRTAP12-1, DYNC2H1, SPMIP9, TRIM55,
KRTAP1-3, MAP1B, CHMP4B, DNM3, DLGAP2, SRPRB, NRP1, TUBA4B, KNTC1, TLK2, ATAT1, PRC1, MYO9B, MAP9, BCL2L11, MISP, DISC1, DCDC2C, KRT36, TBCC, CNP, AMOT, ACTN3, MT3, CCDC57,
COTL1, CLIP3, SKA2, VIM, BFSP2, CLTC, RMDN2, DPYSL3, KRT26, EML1, RAB11A, HAUS8, POTEJ, KRTAP1-1, BBLN, CIMIP2B, TSC1, ABI2, KIF23, KRT33B, KRT6B, CHMP3, BICD1, MAP4, POF1B,
CHMP4A, CAPN6, CCT3, KRTAP9-9

Exact source: GO:0099513
